Organism: Homo sapiens
Source: ChIP-Atlas target genes
Method: ChIP-seq peaks within 1 kb of the transcription start site, averaged over public experiments; at most 1,000 genes are listed

Genes ranked by mean peak score (33):
- WDR74 (WD repeat domain 74)
- DNAJB4 (DnaJ heat shock protein family (Hsp40) member B4)
- CBX4 (chromobox 4)
- OPLAH (5-oxoprolinase, ATP-hydrolysing)
- SARS1 (seryl-tRNA synthetase 1)
- MTRNR2L2 (MT-RNR2 like 2 (pseudogene))
- XPOT (exportin for tRNA)
- SIRT4 (sirtuin 4)
- DDAH2 (DDAH family member 2, ADMA-independent)
- C12orf57 (chromosome 12 open reading frame 57)
- BEST1 (bestrophin 1)
- SESN2 (sestrin 2)
- H2BC5 (H2B clustered histone 5)
- TRIB3 (tribbles pseudokinase 3)
- ADARB1 (adenosine deaminase RNA specific B1)
- H2AC11 (H2A clustered histone 11)
- H1-2 (H1.2 linker histone, cluster member)
- HSPA9 (heat shock protein family A (Hsp70) member 9)
- B3GALT4 (beta-1,3-galactosyltransferase 4)
- MSH4 (mutS homolog 4)
- GTPBP2 (GTP binding protein 2)
- H2BC11 (H2B clustered histone 11)
- POLDIP3 (DNA polymerase delta interacting protein 3)
- NUP214 (nucleoporin 214)
- SEC24C (SEC24 homolog C, COPII component)
- CHMP4C (charged multivesicular body protein 4C)
- TNFRSF10B (TNF receptor superfamily member 10b)
- TSPOAP1 (TSPO associated protein 1)
- OR8G2P (olfactory receptor family 8 subfamily G member 2 pseudogene)
- HNRNPH1 (heterogeneous nuclear ribonucleoprotein H1)
- H2BC17 (H2B clustered histone 17)
- H2AC17 (H2A clustered histone 17)
- IARS1 (isoleucyl-tRNA synthetase 1)

Factor: ZNF586 (zinc finger protein 586)
